Organism: Schizosaccharomyces pombe
Source: Gene Ontology annotations
Aspect: molecular function
Evidence codes: IBA biological aspect of ancestor; IEA electronic annotation; ISS sequence or structural similarity

Genes annotated directly (1):
- hom6: enables, IEA; ISS; IBA

GO term: homoserine dehydrogenase activity
Catalysis of the reaction: L-homoserine + NADP+ = L-aspartate-4-semialdehyde + NADPH + H+.
Identifier: GO:0004412
Parent terms: is a oxidoreductase activity, acting on the CH-OH group of donors, NAD or NADP as acceptor
